Organism: Mus musculus
Source: miEAA, GO Annotations indirect mature

microRNAs (1):
- mmu-miR-190a-5p

microRNA set: negative regulation of chaperone-mediated protein folding (GO:1903645)
